# regulation of cytokine production

Organism: Xenopus tropicalis
Source: Gene Ontology annotations
Aspect: biological process
Evidence codes: IBA biological aspect of ancestor; IEA electronic annotation

Any process that modulates the frequency, rate, or extent of production of a cytokine.

Genes annotated directly: acts upstream of or within, IEA (4):
- zfpm1 (zinc finger protein, FOG family member 1)
- traf3 (TNF receptor associated factor 3)
- il10 (interleukin 10)
- otud5 (OTU deubiquitinase 5)

Genes annotated directly: involved in, IBA (51):
btn1a1l, btn2a2, btnl10.2 (prov), btnl2, btnl8, cd276, icoslg, litaf, LOC100144947, LOC100485074, LOC100485233, LOC100486763, LOC100492877, LOC100493516, LOC100494525, LOC100495215, LOC100495695, LOC100496169, LOC100496798, LOC100496876, LOC100497039, LOC100497195, LOC101730425, LOC101731177, LOC101731430,
LOC101731445, LOC101732679, LOC101733331, LOC101733514, LOC101733573, LOC101733623, LOC101733652, LOC105945166, LOC105945500, LOC108644855, LOC116406483, LOC116406665, LOC116406856, LOC116406861, LOC116407567, LOC116411532, maz, mog, patz1, vtcn1, XB5772961, XB5949738, zbtb26, zbtb41, zbtb48,
znf33b

Further genes annotated to more specific terms (46):
gpatch3, LOC116409470, il17rel, tlr3, panx2, il17re, sulf2, sars1, tnfrsf14, LOC101733659, n4bp1, lgals9b, hspd1, LOC105945375, jak2, mavs, il17ra, p2rx7.2, LOC100495962, tlr9, gltpd2, XB5720005, ikbke, ripk2, batf,
frmd8, p2rx7, LOC100491693, lgals9, lgr4, il17rc, panx3, sulf1, tlr8, macir, lurap1, sting1, cgas, panx1, tbk1, lgals9c, tlr7, cptp, tirap, ppp1r11, axl

Identifier: GO:0001817
Synonyms: regulation of cytokine anabolism; regulation of cytokine biosynthesis; regulation of cytokine formation; regulation of cytokine synthesis
Parent terms: is a regulation of gene expression; is a regulation of multicellular organismal process
Regulates: regulates cytokine production
Child terms with annotated genes: negative regulation of cytokine production (13); positive regulation of cytokine production (33); regulation of cytokine production involved in immune response (1); regulation of vascular endothelial growth factor production (3); regulation of type I interferon production (10); regulation of chemokine production (3); regulation of type II interferon production (5); regulation of interleukin-1 production (7); regulation of interleukin-6 production (7); regulation of cytokine production involved in inflammatory response (5); regulation of tumor necrosis factor superfamily cytokine production (3)
